# Angiokeratoma Corporis Diffusum with Arteriovenous Fistulas

Organism: Homo sapiens
Source: Rat Genome Database disease ontology annotations
Evidence codes: IAGP association of genotype and phenotype

Genes annotated directly (1):
- KRIT1 (KRIT1 ankyrin repeat containing): IAGP from ClinVar; IAGP from ClinVar PMID:20419355; IAGP from ClinVar PMID:25525273; 2 more

Identifier: DOID:9000043
Parent terms: is a Fabry disease; is a Arteriovenous Fistula
